GO term: apelin receptor binding
Species: Mus musculus
Database: Gene Ontology annotations
Description: Binding to an apelin receptor.
Identifier: GO:0031704
Synonyms: APJ receptor binding
Parent terms: is a neuropeptide receptor binding
Aspect: molecular function
Evidence codes: IEA electronic annotation; ISO sequence orthology; ISS sequence or structural similarity

Genes annotated directly (2):
- Apela (apelin receptor early endogenous ligand): enables, IEA; ISS; ISO
- Apln (apelin): enables, IEA; ISS; ISO
